Organism: Homo sapiens
Source: Enrichr library ChEA 2022
Set type: target genes near binding peaks of a transcription factor in ChIP experiments
Resource: https://maayanlab.cloud/chea3/

Genes (3084):
A4GALT, AACS, AASDHPPT, ABCA1, ABCA10, ABCA13, ABCA4, ABCA8, ABCB5, ABCC1, ABCC12, ABCC3, ABCC4, ABCC8, ABCD2, ABCD4, ABHD10, ABHD16B, ABHD2, ABHD4, ABHD5, ABI2, ABI3BP, ABLIM1, ABLIM2,
ABLIM3, ABR, ABRA, ACACB, ACAN, ACE, ACKR3, ACKR4, ACO1, ACOT11, ACOT4, ACOXL, ACSL1, ACSL3, ACSM6, ACSS1, ACTB, ACTBL2, ACTG1, ACTL6A, ACTL7B, ACTL8, ACTN1, ACVR1, ACVRL1,
ADA, ADAM17, ADAM19, ADAM32, ADAM9, ADAMTS10, ADAMTS14, ADAMTS16, ADAMTS17, ADAMTS2, ADAMTS20, ADAMTS3, ADAMTS6, ADAMTS7, ADAMTS8, ADAMTSL3, ADAP1, ADAR, ADAT2, ADCK1, ADCY1, ADCY3, ADCY8, ADCY9, ADD1,
ADD2, ADD3, ADH7, ADI1, ADIPOR2, ADK, ADM, ADNP, ADORA2B, ADRA1A, ADRA1B, ADTRP, AEBP2, AFF1, AFF3, AFG2A, AGAP1, AGBL3, AGFG2, AGK, AGMO, AGPAT1, AGPAT5, AGR3, AGRN,
AGRP, AGTPBP1, AGTR1, AGTRAP, AHCTF1, AHCYL1, AHDC1, AHR, AHRR, AJUBA, AK3, AK4, AKAP13, AKAP6, AKAP8L, AKIP1, AKIRIN2, AKNAD1, AKR1B10, AKR1B15, AKR1C2, AKR1D1, ALAD, ALCAM, ALDH1A1,
ALDH1A2, ALDH1A3, ALDH1L1, ALDH3A1, ALDH3B2, ALDH7A1, ALDH8A1, ALDOC, ALKBH7, ALLC, ALOX5AP, ALPK2, ALPL, AMER3, AMFR, AMIGO2, AMOTL1, AMOTL2, ANG, ANGPT2, ANK3, ANKAR, ANKEF1, ANKFN1, ANKH,
ANKK1, ANKRA2, ANKRD1, ANKRD10, ANKRD11, ANKRD2, ANKRD28, ANKRD30A, ANKRD30B, ANKRD30BL, ANKRD33B, ANKRD34B, ANKRD36, ANKRD44, ANKRD45, ANKRD46, ANKRD50, ANKRD55, ANKRD7, ANKS1A, ANKUB1, ANPEP, ANTXR2, ANXA10, ANXA13,
ANXA2, ANXA3, ANXA5, ANXA7, AOC1, AOX1, AP5S1, APCDD1, APLP2, APOA4, APOL2, APOL3, APOL5, APPL1, APPL2, AQP9, ARAP2, AREG, ARFGEF2, ARHGAP10, ARHGAP12, ARHGAP22, ARHGAP23, ARHGAP24, ARHGAP26,
ARHGAP39, ARHGAP42, ARHGAP8, ARHGEF17, ARHGEF18, ARHGEF19, ARHGEF26, ARHGEF28, ARHGEF37, ARID1A, ARID5B, ARL15, ARL16, ARL4A, ARL8B, ARNT2, ARPC5, ARRDC1, ARRDC2, ARRDC3, ARSA, ARSG, ARSI, ARSJ, ASAP1,
ASAP2, ASAP3, ASB13, ASB18, ASB3, ASB7, ASCC1, ASIC2, ASIC3, ASPHD2, ASPNAT, ASTN2, ASXL2, ASZ1, ATAD2, ATF7, ATF7IP, ATG101, ATG13, ATG7, ATOH7, ATP13A2, ATP1A1, ATP1B1, ATP2A2,
ATP2B4, ATP6V0A4, ATP6V1C1, ATP6V1G3, ATP8B1, ATP8B4, ATXN1, ATXN10, ATXN7, ATXN7L1, ATXN7L3B, AVPR1A, AVPR1B, AXIN2, AZIN1, B3GALT1, B3GAT2, B4GALT1, B4GALT5, B9D1, BAALC, BACH1, BAG3, BAIAP2, BANK1,
BANP, BATF, BAZ2B, BBS10, BBS12, BBX, BCAN, BCAR1, BCAR3, BCAS3, BCAS4, BCAT1, BCL10, BCL2, BCL2L1, BCL2L11, BCL2L13, BCL3, BCL6, BCL9, BCL9L, BDKRB2, BEND7, BEST2, BEST3,
BHLHE41, BICC1, BICD1, BID, BIN1, BIRC2, BIRC3, BLK, BMF, BMP1, BMP10, BMP2, BMP4, BMP5, BMP6, BMPER, BMPR1B, BNC1, BNC2, BNIP3, BNIP3L, BOD1, BOK, BPGM, BRF1,
BRINP1, BRINP2, BRMS1L, BRSK2, BTBD16, BTBD3, BTBD9, BTC, BTD, BTF3, BTG3, BTN2A2, BUD13, C1D, C1GALT1, C1QL1, C1QL2, C1QTNF1, C1QTNF3, C1QTNF7, C1QTNF8, C1RL, C1S, C2CD2, C2CD3,
C3, CA12, CA4, CA8, CA9, CAAP1, CABLES1, CACNA1H, CACNA1I, CACNA2D2, CACNB2, CACNG4, CACNG5, CADM1, CADPS, CALCOCO1, CALD1, CAMK1G, CAMK2A, CAMK2B, CAMK2D, CAMK2G, CAMK2N1, CAMSAP3, CAMTA1,
CAP1, CAPN2, CAPN7, CAPZA2, CAPZB, CARD18, CARTPT, CASP12, CASQ2, CAST, CASZ1, CAV1, CAV2, CBFA2T2, CBFA2T3, CBLB, CBR4, CBS, CBX5, CBX8, CCAR2, CCBE1, CCDC122, CCDC14, CCDC149,
CCDC167, CCDC169-SOHLH2, CCDC171, CCDC175, CCDC179, CCDC33, CCDC40, CCDC54, CCDC57, CCDC63, CCDC71L, CCDC85B, CCDC97, CCK, CCL11, CCL2, CCL5, CCNA1, CCND1, CCND3, CCNG1, CCNL1, CCNT1, CCNY, CCR1,
CCR4, CCSER2, CCZ1B, CD109, CD151, CD180, CD2, CD200R1L, CD28, CD300LG, CD34, CD36, CD44, CD47, CD58, CD6, CD79A, CD79B, CD82, CD83, CD9, CDA, CDC42EP3, CDC42SE2, CDC5L,
CDC7, CDCA7, CDCP1, CDCP2, CDH11, CDH12, CDH16, CDH17, CDH18, CDH2, CDH22, CDH4, CDH5, CDH6, CDK15, CDK19, CDK5R1, CDK5RAP2, CDK6, CDKAL1, CDKL1, CDKN1A, CDKN2B, CDKN3, CDO1,
CDR2L, CDS1, CDYL, CDYL2, CEACAM19, CEACAM5, CEBPB, CEBPD, CELF1, CELF2, CENPU, CEP112, CEP128, CEP350, CEP41, CEP85, CERS6, CFB, CFHR4, CFLAR, CGNL1, CHAC1, CHD6, CHD7, CHGA,
CHI3L1, CHIA, CHIC2, CHN1, CHN2, CHODL, CHRDL2, CHRM5, CHRNA1, CHST11, CHST12, CHST3, CHSY1, CHTOP, CHURC1-FNTB, CIB3, CIDEC, CIRBP, CIZ1, CLASP1, CLCN7, CLDN23, CLDN7, CLEC16A, CLEC2D,
CLEC3B, CLGN, CLIC5, CLINT1, CLIP1, CLK4, CLMN, CLMP, CLNK, CLPTM1L, CLRN3, CMBL, CMKLR1, CMPK1, CMTM4, CMTM8, CNEP1R1, CNGA3, CNGB1, CNIH1, CNKSR3, CNNM1, CNOT12, CNOT4, CNOT6,
CNR1, CNTN5, CNTNAP2, CNTNAP3, CNTNAP3B, COBL, COL11A1, COL12A1, COL18A1, COL26A1, COL28A1, COL4A1, COL4A2, COL4A3, COL5A1, COL6A2, COL6A3, COL7A1, COL8A1, COLEC12, COLGALT1, COLGALT2, COMMD10, COMMD3-BMI1, COMP,
COMTD1, COPS8, CORO2B, COX17, COX18, COX7A2L, COXFA4, CPAMD8, CPEB3, CPN2, CPNE8, CPQ, CRADD, CREB3L1, CREB3L2, CREB5, CRIM1, CRISPLD2, CRMP1, CRTC3, CRYAA, CRYBA1, CRYBB2, CSF1, CSF2,
CSF3, CSGALNACT1, CSNK1A1, CSNK2A3, CSPG4, CSTB, CTAGE1, CTAGE4, CTBP2, CTDSPL, CTNNB1, CTNNBIP1, CTSO, CTSS, CUBN, CUL9, CUX1, CWC15, CWC22, CWC27, CXCL1, CXCL13, CXCL2, CXCL8, CXCR4,
CXCR6, CXXC5, CYB5A, CYB5R4, CYC1, CYFIP1, CYLC2, CYLD, CYP11B2, CYP19A1, CYP1B1, CYP24A1, CYP26B1, CYP27A1, CYP3A4, CYTH1, CYTH2, CYTH3, CYTH4, DAAM1, DAB2, DACH1, DACT1, DAGLA, DAOA,
DAPK1, DAPK2, DAW1, DBI, DBN1, DCBLD1, DCBLD2, DCC, DCLK2, DCLK3, DCT, DDAH1, DDIT4, DDIT4L, DDR1, DDX11, DDX27, DDX4, DDX47, DECR1, DEFB124, DENND3, DENND4C, DENND5A, DENND5B,
DENND6A, DERA, DGCR2, DGKD, DGKG, DGKH, DGKI, DGKZ, DHCR24, DHFR, DHRS12, DHRS13, DHRS7B, DHRS9, DHX15, DHX34, DIAPH3, DIO2, DIP2A, DIP2B, DIP2C, DIRAS2, DIRAS3, DIS3L2, DISC1,
DISP1, DIXDC1, DKK1, DLC1, DLD, DLG1, DLG2, DLG5, DLGAP1, DLX4, DMBT1, DMRTA1, DNAAF2, DNAH11, DNAH5, DNAH7, DNAJB1, DNAJB12, DNAJB6, DNAJC1, DNAJC15, DNASE1L3, DNER, DNM3, DNMT3L,
DNPEP, DOCK1, DOCK4, DOCK5, DOCK9, DOK5, DOK7, DPF1, DPF3, DPH6, DPP4, DPP9, DPT, DPYD, DPYSL2, DRAM1, DRD1, DRD3, DRD4, DROSHA, DSE, DSP, DST, DSTN, DTNA,
DTNB, DTNBP1, DUS3L, DUSP1, DUSP10, DUSP14, DUSP4, DUSP5, DUSP6, DYM, DYNC1I1, DYRK1A, DYRK2, DYSF, E2F3, E2F6, EBF1, EBF2, ECHS1, ECI2, EDAR, EDC3, EDIL3, EEA1, EEF2K,
EFCAB13, EFCAB14, EFEMP1, EFHB, EFHD1, EFHD2, EFNA1, EFNA5, EFNB2, EFR3A, EFR3B, EFTUD2, EGFLAM, EGFR, EGLN2, EGLN3, EGR1, EGR3, EHF, EID1, EIF2AK4, EIF3D, EIF3H, EIF3I, EIF4E,
EIF4G3, ELF3, ELK3, ELL, ELL2, ELMO2, ELN, ELOVL6, ELP4, EMC2, EMILIN3, EML1, EML2, EMP1, EMP2, ENAH, ENKUR, ENO4, ENOX1, ENPEP, ENPP1, ENPP2, ENSA, ENTPD3, EOMES,
EPAS1, EPB41L1, EPB41L2, EPB41L4A, EPB41L4B, EPB41L5, EPCAM, EPHA4, EPHA6, EPPK1, EPS15L1, EPS8, EPS8L2, EPSTI1, ERAP2, ERC2, ERCC4, ERCC6L2, ERG, ERGIC1, ERI2, ERICH1, ERICH6B, ERP29, ERP44,
ERRFI1, ERVFRD-1, ESM1, ESR1, ESRRG, ETAA1, ETNK2, ETS1, ETS2, ETV4, ETV6, EVA1C, EVC, EVX1, EXD1, EXD3, EXOC3L4, EXOC4, EXOC6B, EXT1, EYA2, EYA4, EZH2, F2RL1, F3,
FADS3, FAF1, FAHD2A, FAIM, FAM107A, FAM107B, FAM110B, FAM114A2, FAM133B, FAM135B, FAM13A, FAM151A, FAM151B, FAM161A, FAM162B, FAM174A, FAM174B, FAM180A, FAM186A, FAM20C, FAM216B, FAM222A, FAM222B, FAM50B, FAM53C,
FASLG, FASN, FAT1, FAT4, FBLN1, FBLN2, FBN1, FBN2, FBRSL1, FBXL13, FBXL4, FBXL7, FBXO11, FBXO15, FBXO28, FBXO32, FBXO34, FBXW5, FBXW7, FCER1G, FCHSD2, FCRL5, FEM1C, FER, FER1L6,
FFAR4, FGD4, FGF1, FGF12, FGF18, FGF20, FGF5, FGF6, FGFBP1, FGFR1, FGFR2, FHAD1, FHDC1, FHL2, FHOD3, FIBCD1, FIGN, FJX1, FKBP5, FLNB, FLOT1, FLRT3, FLVCR2, FMN1, FMN2,
FMNL2, FMO5, FN1, FNBP1L, FNDC3A, FNDC3B, FNIP2, FOCAD, FOSB, FOXA1, FOXA2, FOXB1, FOXC1, FOXC2, FOXG1, FOXJ2, FOXL1, FOXN2, FOXN3, FOXO3, FOXP1, FOXP4, FRMD3, FRMD4A, FRMD4B,
FRMD5, FRMD6, FRZB, FSCN2, FSHR, FST, FSTL1, FSTL3, FSTL4, FSTL5, FTH1, FTO, FXN, FYCO1, FYN, FZD7, G2E3, GAA, GAB1, GABRP, GADD45A, GADD45B, GALC, GALE, GALK1,
GALK2, GALNT10, GALNT15, GALNT2, GALNT6, GALNT7, GAMT, GAS1, GAS2L1, GAS7, GATA2, GATA3, GBF1, GBP1, GCK, GCLC, GCM1, GDI2, GDNF, GDPD5, GEMIN6, GFOD1, GFPT1, GFRA1, GFRA2,
GGT7, GIMD1, GJA1, GJA10, GJA5, GJC1, GJD4, GLI2, GLI3, GLIS3, GLRB, GLRX, GLYATL1, GMEB2, GMNC, GMNN, GMPR, GNA12, GNA14, GNAL, GNAT3, GNG12, GNG2, GNG4, GNG7,
GNGT1, GNLY, GOLPH3, GOSR1, GOT1, GOT2, GPAT2, GPATCH2, GPC1, GPD2, GPM6A, GPR107, GPR156, GPR176, GPR19, GPR26, GPR45, GPR6, GPR78, GPR87, GPRC5B, GPT2, GPX3, GRAP, GRAP2,
GRAPL, GRB10, GREB1, GREB1L, GREM1, GRIA1, GRID2, GRIK4, GRIN2A, GRIP1, GRK4, GRM7, GRXCR1, GSAP, GSDMD, GSE1, GSG1L, GSK3A, GSK3B, GSN, GSR, GSTT2, GTF2H5, GTF2I, GTF2IRD1,
GTF3C6, GTPBP10, GTSF1L, GUCY1A2, GXYLT2, GYG1, GYPC, GZMK, HAAO, HACL1, HAO1, HAPLN1, HAS1, HAS2, HAS3, HAUS4, HBEGF, HBP1, HCAR3, HCN1, HCN4, HDAC2, HDAC4, HDAC7, HDAC9,
HDDC2, HDGFL1, HECTD1, HECTD2, HECTD4, HECW2, HEG1, HELB, HELZ, HEMK2, HEPHL1, HERC1, HERPUD2, HES1, HEXB, HEXIM2, HGF, HGSNAT, HHAT, HHLA1, HID1, HIF1A, HIF3A, HINT1, HINT3,
HIP1, HIP1R, HIPK2, HIVEP2, HIVEP3, HK2, HLA-B, HLA-E, HLX, HMGA1, HMGA2, HMGB1, HMGCR, HMGXB4, HNMT, HNRNPUL1, HOGA1, HOMER1, HOMER2, HORMAD2, HPCAL1, HPD, HPS3, HRH1, HS1BP3,
HS3ST1, HS3ST3A1, HS6ST1, HSBP1, HSBP1L1, HSD17B4, HSF2BP, HSPA8, HSPA9, HSPB1, HSPG2, HSPH1, HTR1A, HTR2B, HTR7, HTRA3, HYDIN, HYOU1, IAH1, IBTK, ICA1L, ICAM1, ICAM4, ICE1, IDE,
IDH2, IER2, IER3, IFFO2, IFI44, IFI44L, IFITM10, IFNG, IFNGR1, IFNGR2, IFT122, IGF2BP3, IGF2R, IGFBP3, IGFBP4, IGFL1, IGFN1, IGLL1, IGSF21, IKBKB, IKBKE, IKZF1, IL11, IL12A, IL12RB2,
IL16, IL17C, IL17REL, IL18R1, IL19, IL1B, IL1R1, IL1RAP, IL21, IL22RA1, IL2RA, IL37, IL6, IL6R, IL7R, IMPA2, IMPG2, INA, INHBA, INHBB, INPP1, INPP5D, INSC, INSIG1, INSIG2,
INSL5, INTS3, INTS6, INTS9, INTU, IP6K3, IPCEF1, IPMK, IPO11, IPO5, IPO8, IPO9, IQCJ-SCHIP1, IQGAP1, IQGAP2, IQSEC1, IRAK1BP1, IRAK2, IREB2, IRF1, IRF2BPL, IRGC, IRGM, IRS1, IRS2,
IRX2, IRX3, IRX4, ISG20, ISL1, ITGA1, ITGA3, ITGA5, ITGA6, ITGAV, ITGB1, ITGB2, ITGB4, ITGB5, ITGB6, ITGBL1, ITIH2, ITLN2, ITPKB, ITPR1, ITPR2, ITPR3, ITSN1, ITSN2, IVL,
JADE1, JAG1, JAK1, JAK2, JARID2, JOSD2, JPH2, JUN, JUP, KALRN, KANK1, KANSL1, KAT2B, KATNAL1, KAZN, KCMF1, KCNA4, KCNA5, KCNB1, KCND2, KCNE1, KCNE4, KCNF1, KCNH2, KCNH5,
KCNIP3, KCNJ16, KCNJ2, KCNJ6, KCNK2, KCNK3, KCNMA1, KCNN3, KCNN4, KCNQ4, KCNS1, KCNS3, KCNU1, KCNV1, KCTD1, KCTD12, KCTD19, KCTD3, KCTD4, KCTD8, KDF1, KDM2A, KDM4B, KDM5A, KDM6B,
KDR, KIAA0232, KIAA0513, KIAA0753, KIAA0825, KIAA0930, KIAA1755, KIF13B, KIF1B, KIF21A, KIF26B, KIF27, KIF2A, KIF2B, KIF3C, KIF4B, KIF5C, KIFC3, KIRREL3, KIT, KITLG, KLF10, KLF11, KLF12, KLF13,
KLF15, KLF17, KLF2, KLF3, KLF4, KLF6, KLF7, KLF9, KLHDC8A, KLHL26, KLHL29, KLHL31, KLHL32, KLHL36, KLHL38, KLHL8, KLRK1, KRR1, KRT16, KRT17, KRT20, KRT33B, KRT37, KRT39, KRT5,
KRT6A, KRT7, KRT75, KRT8, KRT80, KRT86, KRTAP19-8, KRTAP2-4, KSR1, KTN1, L1TD1, LACTB2, LAMA3, LAMA4, LANCL2, LARP1B, LARP4B, LASP1, LAT2, LBH, LBP, LCE5A, LCN12, LCOR, LCORL,
LCTL, LDB2, LDHAL6B, LDLRAD3, LDLRAD4, LEP, LEPR, LGALS1, LGALSL, LGI1, LGR4, LHCGR, LHFPL2, LHPP, LIF, LIFR, LIMA1, LIMCH1, LIMD1, LIMS1, LIN9, LINGO2, LITAF, LIX1L, LLGL2,
LLPH, LMBR1, LMNTD1, LOC100505841, LOXL2, LPAR1, LPAR6, LPCAT2, LPIN1, LPL, LPP, LPXN, LRBA, LRFN5, LRIG1, LRP12, LRP6, LRRC20, LRRC37A3, LRRC58, LRRC74A, LRRC75A, LRRC8B, LRRC8D, LRRFIP1,
LRRTM3, LRSAM1, LRTM1, LSP1, LTBP1, LTBP2, LTBR, LTV1, LUC7L, LUC7L2, LURAP1L, LUZP2, LYPD1, LYPLAL1, LYRM1, LYZL1, LYZL2, MACROD2, MAD1L1, MAF, MAFB, MAFF, MAL, MAMDC2, MAN2A1,
MANSC4, MAP10, MAP1B, MAP1LC3B, MAP1LC3C, MAP2, MAP2K2, MAP2K3, MAP2K4, MAP3K13, MAP3K14, MAP3K4, MAP3K5, MAP3K6, MAP3K7CL, MAP4K4, MAPK1, MAPK8, MAPK9, MAPKAP1, MARCHF10, MARCHF4, MARCKS, MARK3, MAS1,
MAST1, MAST2, MAST4, MAT2B, MATN4, MB21D2, MBNL1, MBNL2, MBOAT2, MBP, MC2R, MC4R, MCAM, MCF2L2, MCFD2, MCM5, MCTP1, MCTP2, MDGA1, MDGA2, MDH1, ME1, ME3, MED24, MED30,
MEF2A, MEF2D, MEGF9, MEI1, MELK, MERTK, MET, METTL15, METTL16, METTL24, METTL6, MEX3B, MFAP4, MFGE8, MFHAS1, MFSD11, MFSD2A, MFSD6, MGA, MGAT4A, MGAT4C, MGAT5B, MGME1, MGMT, MICAL2,
MICAL3, MIDN, MIER1, MIOS, MIS18BP1, MITF, MKKS, MKLN1, MKNK2, MLF1, MLH1, MLH3, MLIP, MLPH, MMADHC, MMD, MMP1, MMP14, MMP15, MMP7, MN1, MND1, MOB2, MOCS1, MOCS3,
MOGAT1, MON2, MPDZ, MPP7, MPZL1, MRAS, MRC2, MROH1, MRPL1, MRPL15, MRPL27, MRPL33, MRPL45, MRPL46, MRPS11, MS4A6A, MSH6, MSX1, MSX2, MT1A, MT1E, MT1X, MTA3, MTAP, MTCL1,
MTCL3, MTDH, MTFP1, MTHFD1L, MTHFD2L, MTMR2, MTMR3, MTR, MTUS2, MUC2, MUC5B, MUSK, MVP, MXD4, MYBPH, MYBPHL, MYCL, MYEOV, MYF6, MYH8, MYH9, MYL12B, MYL2, MYLK, MYLK3,
MYLK4, MYO16, MYO1B, MYO1E, MYO1G, MYO3B, MYO6, MYOG, MYOM2, MYOT, MYOZ3, MYPN, MYRF, MYRIP, MYSM1, MYT1, N4BP1, NAB1, NAB2, NABP1, NACAD, NACC2, NAIF1, NALCN, NAMPT,
NANOG, NANOS1, NAPG, NAT10, NAT16, NAV1, NAV3, NBPF20, NBPF9, NCAM2, NCAN, NCEH1, NCKIPSD, NCOA3, NCOA7, NCOR2, NDRG1, NDST1, NDUFAF2, NDUFS4, NDUFS5, NDUFV2, NEBL, NEDD4L, NEDD9,
NEGR1, NEK10, NEK7, NELL2, NEMF, NENF, NEU4, NEURL1B, NEUROG3, NF1, NFATC1, NFATC3, NFATC4, NFE2L3, NFIA, NFIB, NFIC, NFIL3, NFIX, NFKB1, NFKBIA, NFKBIE, NFKBIL1, NFKBIZ, NFX1,
NGF, NHEJ1, NID1, NIFK, NINJ1, NIPAL2, NKAIN2, NKD1, NKPD1, NKX1-2, NLN, NLRC5, NLRP3, NMBR, NNMT, NOAZFP, NOBOX, NOG, NOL10, NOM1, NOMO1, NOS1AP, NOTCH2, NOTUM, NOX3,
NPAS2, NPAS3, NPBWR1, NPHP3, NPHP4, NPNT, NPR3, NPTN, NPTX1, NQO1, NR0B2, NR1D1, NR2F2, NR3C2, NR5A2, NRCAM, NREP, NRG1, NRG3, NRIP1, NRP1, NRP2, NRROS, NRSN1, NRXN1,
NRXN3, NSMCE2, NT5E, NTF3, NTN1, NTRK2, NTRK3, NUAK1, NUAK2, NUBPL, NUDCD1, NUDT12, NUDT13, NUDT9, NUFIP1, NXN, NXPH3, OCA2, OCLN, OGDH, OGFOD1, OGFRL1, OLFM2, ONECUT1, ONECUT3,
OPCML, OPLAH, OPRD1, OPRK1, OPRL1, OPTC, OR13A1, OR1D5, OR1L8, OR2A1, OR2F1, OR2J3, OR2K2, OR4E2, OR4M1, OR52N4, ORC4, OSBP2, OSBPL1A, OSBPL3, OSBPL5, OSBPL9, OSMR, OSTN, OTOGL,
OTOS, OTUD7B, OXA1L, OXCT2, OXNAD1, OXSR1, P2RY6, P4HA2, P4HA3, PABPC1L, PABPC4L, PACS1, PACSIN2, PADI1, PAFAH1B1, PAFAH2, PAG1, PAK2, PALMD, PAM, PAMR1, PANK3, PANX1, PAPLN, PAPOLA,
PAPPA2, PAQR8, PARD3, PARD3B, PARD6B, PARN, PARS2, PARVG, PAX9, PBX1, PCBP3, PCDH7, PCDH9, PCED1B, PCMTD1, PCSK1, PCSK7, PDE1A, PDE4D, PDE4DIP, PDE6A, PDE7B, PDGFC, PDGFRA, PDHX,
PDIA5, PDIA6, PDK2, PDLIM1, PDLIM4, PDLIM5, PDLIM7, PDXK, PDZD2, PDZD8, PDZK1IP1, PECAM1, PEPD, PER1, PER2, PEX14, PF4, PFDN1, PGAM1, PGF, PGM2, PGM3, PGRMC2, PGS1, PHACTR1,
PHACTR2, PHACTR4, PHF1, PHF14, PHF20, PHKB, PHKG2, PHLDA1, PHLDB1, PHLDB2, PHLPP1, PHLPP2, PHYHD1, PHYKPL, PIAS1, PICK1, PID1, PIEZO2, PIGK, PIGV, PIK3AP1, PIK3C2A, PIK3C3, PIK3CB, PIK3CD,
PIK3CG, PIK3R1, PIK3R3, PIK3R5, PIK3R6, PIM3, PIP4K2A, PIP5K1A, PITPNB, PITPNM2, PITPNM3, PITRM1, PIWIL2, PKIA, PKM, PKP2, PLA2G15, PLA2G4A, PLA2G5, PLA2G6, PLAU, PLB1, PLCB1, PLCB4, PLCE1,
PLCL2, PLCXD2, PLCZ1, PLD1, PLEC, PLEKHA2, PLEKHA6, PLEKHA7, PLEKHD1, PLEKHF2, PLEKHG3, PLEKHG4B, PLEKHG6, PLET1, PLIN2, PLIN3, PLK2, PLK5, PLLP, PLOD1, PLOD2, PLSCR2, PLVAP, PLXDC2, PLXNA1,
PLXNA2, PLXNA4, PLXNB1, PLXNB2, PLXNC1, PMAIP1, PMEPA1, PMFBP1, PMS1, PMVK, PNOC, PNRC1, POFUT3, POLDIP2, POLG, POLK, POLR2B, POMGNT2, POMP, POSTN, POU1F1, POU2F2, POU4F3, POU5F1B, POU5F2,
PPARD, PPARGC1A, PPARGC1B, PPCDC, PPFIA1, PPFIBP1, PPIF, PPL, PPM1F, PPM1H, PPP1CB, PPP1R12B, PPP1R15B, PPP1R3B, PPP1R3C, PPP1R9A, PPP2CB, PPP2R2A, PPP2R2B, PPP2R3A, PPP2R5E, PPP3CC, PPP4R2, PPP4R4, PPT2,
PPTC7, PRDM1, PRDM11, PRDX6, PRELID1, PRELID2, PREP, PREX1, PRF1, PRICKLE1, PRICKLE2, PRIMPOL, PRKAG2, PRKAG3, PRKAR1B, PRKCD, PRKCE, PRKCG, PRKCH, PRLHR, PRLR, PRNP, PROKR2, PROS1, PROSER2,
PRPF6, PRPH2, PRR12, PRR15, PRR16, PRR5, PRR5L, PRR7, PRSS22, PRSS23, PRSS3, PRUNE2, PSAP, PSAT1, PSCA, PSD3, PSD4, PSG1, PSG2, PSG3, PSG5, PSG9, PSMA6, PSME2, PSME4,
PSMF1, PSMG4, PSORS1C1, PSTPIP2, PTBP2, PTCD2, PTCHD3, PTDSS1, PTEN, PTGER2, PTGER4, PTGIR, PTGIS, PTGS1, PTH1R, PTK2, PTK2B, PTMA, PTP4A3, PTPN1, PTPN13, PTPN14, PTPN18, PTPN3, PTPN4,
PTPRC, PTPRD, PTPRE, PTPRG, PTPRJ, PTPRK, PTPRM, PTPRO, PTPRR, PTPRS, PTPRU, PTTG1IP, PTX3, PXDC1, PXDN, PYGB, PYGL, PYGO1, QKI, QPCT, QTMAN, R3HCC1, RAB10, RAB11FIP1, RAB11FIP4,
RAB12, RAB27B, RAB33B, RAB3B, RAB3D, RAB4A, RAB5B, RABGAP1L, RAD1, RAD51B, RAD52, RAF1, RAG2, RAI14, RALGAPA2, RALGPS2, RAMP3, RANBP17, RANBP3L, RANGAP1, RAP1A, RAP1GAP, RAP2A, RAPGEF1, RAPGEF2,
RAPGEF3, RAPGEF5, RAPGEF6, RARA, RARB, RASA1, RASA4B, RASEF, RASSF3, RASSF4, RASSF6, RASSF8, RB1CC1, RBBP8, RBFOX2, RBKS, RBM43, RBM47, RBMS3, RBPJ, RBPMS, RCAN1, RCC2, RCL1, RCOR3,
RCVRN, RD3, RDH14, RDH16, RDX, RECK, REEP3, REPIN1, REPS1, REV3L, RFC3, RFFL, RFPL4B, RFTN1, RGCC, RGL3, RGMB, RGS1, RGS17, RGS22, RGS3, RGS4, RGS6, RGS7, RHOB,
RHOBTB1, RHOC, RHOQ, RHOU, RICTOR, RIN2, RIOK2, RIPK2, RMDN2, RMI1, RND3, RNF11, RNF113B, RNF115, RNF138, RNF141, RNF144A, RNF144B, RNF145, RNF150, RNF157, RNF186, RNF216, RNF217, RNF223,
RNF24, RNF26, RNF43, RNF6, RNLS, RNPEPL1, ROBO1, ROR2, RORA, ROS1, RPA3, RPL10A, RPL10L, RPL14, RPL19, RPL37A, RPL7A, RPN1, RPRD1B, RPS12, RPS6KA2, RPS6KC1, RRAS, RRAS2, RRBP1,
RREB1, RSRC1, RTN4RL1, RTTN, RUMY2, RUMY4, RUNDC3B, RUNX1, RUNX3, RWDD4, RXFP4, RYBP, RYK, S100A10, S100Z, S1PR1, S1PR3, SACM1L, SACS, SAMD11, SAMHD1, SAP30, SAP30BP, SARM1, SATB2,
SAV1, SBF2, SBNO2, SCAF8, SCAMP1, SCAPER, SCARA5, SCARB1, SCFD2, SCG2, SCGB1A1, SCHIP1, SCMH1, SCRG1, SDC2, SDC4, SDHB, SDK1, SDK2, SDR9C7, SEC14L1, SEC22B, SEC24A, SEC24C, SEL1L,
SEL1L3, SEMA3A, SEMA3C, SEMA3D, SEMA3E, SEMA4D, SEMA4F, SEMA4G, SEMA6A, SEMA6D, SEMA7A, SENP8, SEPTIN11, SEPTIN4, SEPTIN9, SERF1A, SERP1, SERPINA1, SERPINA3, SERPINA6, SERPINA9, SERPINB1, SERPINB12, SERPINE1, SERPINE2,
SERPINF1, SERPINF2, SERTAD4, SESN1, SESTD1, SET, SETBP1, SETX, SEZ6L, SFMBT2, SFR1, SFRP1, SFRP2, SFTPB, SFXN4, SGCD, SGCE, SGCG, SGPL1, SGPP2, SH2B3, SH2D3C, SH2D4A, SH2D5, SH2D6,
SH3BP4, SH3GL2, SH3GLB1, SH3PXD2A, SH3PXD2B, SH3RF1, SH3RF2, SH3TC1, SH3TC2, SH3YL1, SHANK2, SHB, SHC1, SHCBP1L, SHE, SHH, SHISA2, SHISA3, SHOX2, SHROOM3, SIGLEC15, SIK2, SIL1, SIM1, SIMC1,
SIN3B, SIPA1L1, SIPA1L2, SIPA1L3, SIRPA, SIRPD, SIX1, SKAP2, SKOR1, SKOR2, SLA, SLAMF8, SLC10A6, SLC11A2, SLC12A6, SLC13A1, SLC13A5, SLC14A2, SLC16A12, SLC16A14, SLC16A7, SLC17A3, SLC18A1, SLC19A1, SLC19A2,
SLC1A2, SLC1A3, SLC1A7, SLC20A2, SLC22A16, SLC22A2, SLC22A23, SLC22A3, SLC23A2, SLC25A13, SLC25A18, SLC25A30, SLC25A31, SLC25A46, SLC25A51, SLC26A9, SLC27A3, SLC29A3, SLC2A1, SLC30A2, SLC30A5, SLC30A8, SLC35D1, SLC35D4, SLC35E2B,
SLC35F3, SLC37A2, SLC38A1, SLC38A11, SLC38A2, SLC38A4, SLC39A10, SLC39A11, SLC39A13, SLC39A14, SLC3A1, SLC41A2, SLC41A3, SLC43A2, SLC44A1, SLC44A3, SLC45A1, SLC45A4, SLC46A3, SLC4A4, SLC4A7, SLC4A8, SLC5A4, SLC7A1, SLC7A11,
SLC7A14, SLC7A2, SLC7A5, SLC7A7, SLC7A8, SLC8B1, SLC9A4, SLC9A8, SLC9C1, SLCO2B1, SLCO3A1, SLIT3, SLITRK1, SLITRK6, SLK, SLMAP, SLN, SMAD1, SMAD3, SMAD4, SMAD7, SMARCA2, SMC2, SMG9, SMIM14,
SMIM15, SMIM20, SMIM21, SMNDC1, SMOC1, SMPD1, SMU1, SMUG1, SMURF1, SMURF2, SMYD2, SMYD3, SNN, SNRK, SNRPE, SNTB1, SNTB2, SNTG1, SNTG2, SNX13, SNX18, SNX19, SNX25, SNX30, SNX5,
SNX9, SOCS3, SOCS5, SOCS6, SOD2, SORBS2, SORBS3, SORCS1, SORCS2, SORT1, SOS2, SOWAHA, SOWAHB, SOWAHC, SOX17, SOX5, SOX6, SOX7, SOX9, SP100, SP2, SP3, SP6, SPAG16, SPAG4,
SPAG9, SPARCL1, SPATA31A5, SPATA31C2, SPATS2, SPATS2L, SPC24, SPCS3, SPDEF, SPECC1, SPEG, SPG7, SPHK1, SPIDR, SPINT3, SPINT4, SPMAP2L, SPOCK1, SPOCK2, SPOCK3, SPOP, SPP2, SPPL3, SPR, SPRED2,
SPRY1, SPRY2, SPRY4, SPSB1, SPTB, SPTBN1, SQSTM1, SRBD1, SREK1, SRFBP1, SRGAP2, SRGN, SRI, SRP9, SRPK2, SRPRB, SRSF5, SRSF6, SRSF7, SSBP2, SSH1, SSH2, SSPN, SSR3, SST,
SSTR4, ST14, ST3GAL1, ST3GAL3, ST3GAL4, ST3GAL5, ST3GAL6, ST6GALNAC5, ST7, ST8SIA4, STAB2, STAC2, STARD10, STARD13, STARD4, STARD9, STAT4, STAT5A, STAT5B, STC1, STC2, STEAP3, STEAP4, STIL, STIM1,
STIM2, STK11, STK17A, STK24, STK31, STK32A, STK38L, STK39, STMN1, STMN2, STOM, STOML1, STON2, STPG1, STRA6, STRA8, STRBP, STT3B, STX1B, STX3, STX8, STXBP5L, STXBP6, SUCLG2, SUGCT,
SULF2, SULT1B1, SUMO1, SUPT7L, SURF6, SUSD1, SUSD2, SUZ12, SV2B, SVIL, SYBU, SYCP2L, SYK, SYN3, SYNE2, SYNE3, SYNPO, SYT11, SYT2, SYT6, SYT8, SYTL3, SZRD1, SZT2, TAB2,
TAC4, TACC1, TACC2, TACSTD2, TAF1B, TAF1L, TAF2, TAL1, TANC1, TANC2, TANK, TAPBP, TAS1R3, TAS2R16, TBATA, TBC1D1, TBC1D14, TBC1D16, TBC1D19, TBC1D2, TBC1D20, TBC1D22A, TBC1D7, TBC1D8, TBCEL,
TBL1XR1, TBX1, TBX15, TBX18, TBX2, TBX21, TBX3, TBXA2R, TBXAS1, TCAIM, TCEA1, TCF12, TCF4, TCF7L1, TCF7L2, TCFL5, TDRD9, TEAD1, TEF, TEKT3, TENM2, TENM3, TENM4, TES, TEX15,
TEX2, TEX264, TFAM, TFCP2L1, TFG, TFPI, TG, TGFA, TGFBI, TGFBR1, TGFBR2, TGFBR3, TGIF1, TGM1, TGM2, TGM4, THADA, THBS2, THBS4, THEM4, THEMIS, THEMIS2, THNSL2, THOC1, THOC5,
THRB, THSD1, THSD4, THY1, TIAM1, TIAM2, TIE1, TIMM8B, TIMP3, TINAGL1, TIPARP, TIPE3, TJP1, TJP2, TK2, TLE1, TLE3, TLE4, TLL1, TLR4, TLR5, TMC1, TMCC1, TMCC2, TMCO4,
TMCO5A, TMED10, TMED7-TICAM2, TMEM119, TMEM129, TMEM132D, TMEM158, TMEM161B, TMEM165, TMEM17, TMEM174, TMEM212, TMEM222, TMEM230, TMEM236, TMEM239, TMEM245, TMEM259, TMEM38B, TMEM44, TMEM45A, TMEM53, TMEM64, TMIGD1, TMOD3,
TMPRSS13, TMPRSS15, TMSB10, TMT1A, TMTC3, TMX1, TMX3, TNC, TNFAIP2, TNFAIP3, TNFAIP8, TNFRSF18, TNFRSF19, TNFRSF21, TNFRSF4, TNFSF10, TNFSF13, TNFSF14, TNFSF18, TNIK, TNIP1, TNK2, TNNI1, TNRC6A, TNRC6B,
TNS1, TNS3, TNS4, TOB1, TOM1, TOM1L1, TOP1, TOP3B, TOR3A, TP53BP1, TP53BP2, TP53I3, TP63, TPCN1, TPCN2, TPK1, TPM1, TPM2, TPPP, TPRG1, TRA2B, TRAF3IP2, TRAK1, TRAM1, TRAM2,
TRAPPC10, TRAPPC6A, TRAPPC9, TRERF1, TRIB1, TRIB2, TRIM2, TRIM22, TRIM29, TRIM35, TRIM40, TRIM42, TRIM43, TRIM52, TRIM55, TRIM56, TRIM71, TRIM8, TRIO, TRIOBP, TRIP12, TRMT6, TRNP1, TRPS1, TRPV2,
TRUB1, TSC2, TSC22D2, TSEN2, TSHZ2, TSLIG3B, TSNARE1, TSPAN5, TSPAN9, TSPYL4, TSPYL5, TSPYL6, TTC16, TTC29, TTC39A, TTC39B, TTC7A, TTC7B, TTC8, TTI1, TTN, TUBA3E, TULP1, TULP4, TUSC2,
TWSG1, TXLNB, TXNDC11, TXNDC16, TXNDC2, TXNIP, TXNL4A, TXNRD1, U2AF1, UACA, UBAC1, UBAP1, UBASH3A, UBASH3B, UBE2E1, UBE2E2, UBE2E3, UBE2K, UBE2L6, UBE2QL1, UBE2U, UBE2V2, UBE2W, UBE3C, UBIAD1,
UBL3, UBLCP1, UBQLN1, UBR4, UBTF, UCN3, UGGT2, UGP2, ULK4, UMODL1, UNC13A, UNC5A, UNC5B, UNC5CL, UPB1, UQCC1, UQCR10, UQCRC1, URI1, USH2A, USO1, USP1, USP12, USP2, USP25,
USP3, USP31, USP32, USP39, USP43, USP48, USP5, USP54, UTP14C, UTP18, UTRN, UVRAG, UXS1, VAC14, VAMP1, VAMP5, VANGL1, VAPA, VARS2, VAV1, VCL, VEGFC, VGLL3, VGLL4, VIPR1,
VIT, VKORC1L1, VOPP1, VPS13A, VPS13D, VPS37B, VPS4B, VRK2, VSTM2L, VSTM5, VWA5B1, VWA8, VWCE, WASF3, WBP1L, WBP2, WBP4, WDFY2, WDFY4, WDPCP, WDR1, WDR11, WDR26, WDR4, WDR41,
WDR5, WDR64, WDR72, WDR75, WDR88, WEE1, WFDC2, WFDC8, WIPF1, WIPF3, WLS, WNK1, WNK2, WNT11, WNT2B, WNT4, WNT5B, WSB2, WTAP, WWC1, WWC2, XCL2, XDH, XIRP1, XKR6,
XPA, XPNPEP1, XPO6, XPR1, XRRA1, XTBD1, XYLT1, YIPF5, YKT6, YTHDF2, YWHAE, YWHAQ, YWHAZ, ZBED11, ZBED2, ZBTB16, ZBTB18, ZBTB20, ZBTB35, ZBTB7C, ZBTB8A, ZC3H11A, ZC3H12A, ZC3H12C, ZC3H3,
ZC3HC1, ZCCHC14, ZCCHC7, ZDHHC14, ZDHHC18, ZEB1, ZFAND3, ZFAND5, ZFAT, ZFHX3, ZFHX4, ZFP36, ZFP36L1, ZFP36L2, ZFP42, ZFP64, ZGPAT, ZHX2, ZHX3, ZMAT3, ZMAT4, ZMIZ1, ZMYND11, ZMYND8, ZNF133,
ZNF146, ZNF202, ZNF217, ZNF281, ZNF300, ZNF320, ZNF326, ZNF366, ZNF385B, ZNF385D, ZNF407, ZNF423, ZNF462, ZNF474, ZNF516, ZNF57, ZNF608, ZNF629, ZNF644, ZNF658, ZNF675, ZNF689, ZNF69, ZNF703, ZNF704,
ZNF706, ZNF736, ZNF746, ZNF768, ZNF804A, ZP2, ZRANB3, ZSWIM6, ZWINT

Set: NR3C1 27076634 ChIP-Seq BEAS2B Human Lung Inflammation
Study: PMID:27076634
